regulation of cell maturation
Homo sapiens, miEAA, miRPathDB GO Biological process mature

microRNAs (2):
- hsa-miR-196b-5p
- hsa-miR-376c-3p
